Organism: Caenorhabditis elegans
Source: WormEnrichr library GO Cellular Component 2018
Set type: genes annotated to a Gene Ontology cellular component

Genes (24):
- dib-1 (Thioredoxin-like protein)
- F40F8.11 (NADAR domain-containing protein)
- gut-2 (U6 snRNA-associated Sm-like protein LSm2)
- lsm-3 (U6 snRNA-associated Sm-like protein LSm3)
- lsm-4 (putative U6 snRNA-associated Sm-like protein LSm4)
- lsm-5 (U6 snRNA-associated Sm-like protein LSm5)
- lsm-6 (U6 snRNA-associated Sm-like protein LSm6)
- lsm-7 (U6 snRNA-associated Sm-like protein LSm7)
- lsm-8 (U6 snRNA-associated Sm-like protein LSm8)
- prp-18 (Pre-mRNA-splicing factor 18)
- prp-3 (U4/U6 small nuclear ribonucleoprotein Prp3)
- prp-31 (U4/U6 small nuclear ribonucleoprotein Prp31)
- prp-4 (Pre-mRNA processing factor 4 (PRP4)-like domain-containing protein)
- prp-6 (Pre-mRNA-processing factor 6)
- snr-1 (Small nuclear ribonucleoprotein Sm D3)
- snr-2 (putative small nuclear ribonucleoprotein-associated protein B)
- snr-3 (Sm domain-containing protein;putative small nuclear ribonucleoprotein Sm D1)
- snr-4 (putative small nuclear ribonucleoprotein Sm D2)
- snr-6 (putative small nuclear ribonucleoprotein E)
- snr-7 (putative small nuclear ribonucleoprotein G)
- snrp-200 (U5 small nuclear ribonucleoprotein 200 kDa helicase)
- snu-13 (Small nuclear ribonucleoprotein associated homolog 13)
- snu-23 (Putative zinc finger matrin-type protein snu-23)
- snu-66 (SNU66/SART1 family protein)

Gene list: spliceosomal tri-snRNP complex (GO:0097526)
